isolated mitochondrial myopathy
Mus musculus, Rat Genome Database disease ontology annotations

A mitochondrial myopathy that is characterized by onset of proximal lower limb weakness and exercise intolerance in the first decade of life and that has material basis in heterozygous mutation in the CHCHD10 gene on chromosome 22q11.

Identifier: DOID:0081357
Synonyms: Autosomal dominant mitochondrial myopathy with exercise intolerance; IMMD; MITOCHONDRIAL MYOPATHY, ISOLATED, AUTOSOMAL DOMINANT
Parent terms: is a autosomal dominant disease; is a mitochondrial myopathy
Evidence codes: IAGP association of genotype and phenotype; ISO sequence orthology

Genes annotated directly (2):
- Chchd10 (coiled-coil-helix-coiled-coil-helix domain containing 10): IAGP from MouseDO; ISO from OMIM; ISO from ClinVar PMID:17576681
- mt-Td (tRNA aspartic acid, mitochondrial): ISO from ClinVar
